Organism: Homo sapiens
Source: miEAA, miRPathDB GO Biological process mature

microRNAs (6):
- hsa-miR-153-3p
- hsa-miR-200b-3p
- hsa-miR-200c-3p
- hsa-miR-224-5p
- hsa-miR-429
- hsa-miR-708-5p

microRNA set: melanocyte differentiation
